GO term: interphotoreceptor matrix
Species: Sus scrofa
Database: Gene Ontology annotations
Description: A specialized extracellularc matrix that surrounds the photoreceptors of the retina and lies between them and the apical surface of the retinal pigment epithelium. The IPM has been implicated in several important activities required for photoreceptor function and maintenance.
Identifier: GO:0033165
Parent terms: is a specialized extracellular matrix
Child terms with annotated genes: cone matrix sheath (1)
Aspect: cellular component
Evidence codes: IEA electronic annotation

Genes annotated directly: located in, IEA (4):
- IMPG2 (interphotoreceptor matrix proteoglycan 2)
- IMPG1 (interphotoreceptor matrix proteoglycan 1)
- VCAN (versican)
- RBP3 (retinol binding protein 3)
